Organism: Homo sapiens
Source: miEAA, NPInter mature

microRNAs (4):
hsa-miR-449a hsa-miR-34c-3p hsa-miR-34a-3p hsa-miR-449b-3p

microRNA set: DPYSL4
